Cell type: M1 macrophage, White adipose tissue
Species: Mus musculus
Database: CellMarker 2.0
Cell Ontology: CL:0000863
Papers: Mitochondrial fat oxidation is essential for lipid-induced inflammation in skeletal muscle in mice. Scientific reports 2016 (PMID 27892502) | CD81 Controls Beige Fat Progenitor Cell Growth and Energy Balance via FAK Signaling. Cell 2020 (PMID 32615086)
Tissue: White adipose tissue
Condition: normal

Marker genes (1):
- Itgax (integrin alpha X): experiment (PMID 27892502, 32615086)
